# Stromal cell, Lung

Organism: Mus musculus
Source: CellMarker 2.0
Tissue: Lung
Condition: normal

Marker genes (9):
- Acta2 (actin alpha 2, smooth muscle, aorta): experiment (PMID 31462798)
- Bgn (biglycan): experiment (PMID 33531375)
- Col1a1 (collagen, type I, alpha 1): experiment (PMID 33692365)
- Lgr6 (leucine-rich repeat-containing G protein-coupled receptor 6): experiment (PMID 31462798)
- Mgp (matrix Gla protein): experiment (PMID 33531375)
- Pdgfra (platelet derived growth factor receptor, alpha polypeptide): experiment (PMID 31462798)
- Pdgfrb (platelet derived growth factor receptor, beta polypeptide): experiment (PMID 31462798)
- Sparc (secreted acidic cysteine rich glycoprotein): experiment (PMID 33531375)
- Thy1 (thymus cell antigen 1, theta): experiment (PMID 31462798)

Cell Ontology: CL:0000499
Papers: Metastatic-niche labelling reveals parenchymal cells with stem features. Nature 2019 (PMID 31462798) | Fragmentation of Small-Cell Lung Cancer Regulatory States in Heterotypic Microenvironments. Cancer research 2021 (PMID 33531375) | Single cell transcriptomic analysis of murine lung development on hyperoxia-induced damage. Nature communications 2021 (PMID 33692365)
